Organism: Homo sapiens
Source: KEA3, mentha library
Content: binding partners from mentha

Interacting proteins (7):
FKBP5, CDC37, CTDSPL2, SRC, DAZAP2, HSP90AB1, HSP90AA1

Kinase: PDIK1L (PDLIM1 interacting kinase 1 like)
